Luteinizing hormone receptor (LHCGR)
Therapeutic Target Database, successful target

Gene: LHCGR
Synonyms: Luteinizing hormone-releasing hormone receptor; LSH-R; LHRH receptor; LHCGR; LH/CG-R
Class: GPCR rhodopsin
Function: Receptor for lutropin-choriogonadotropic hormone. The activity of this receptor is mediated by G proteins which activate adenylate cyclase.

Drugs by highest clinical status
Approved: Chorionic Gonadotropin (modulator); Choriogonadotropin alfa (modulator); Lutropin alfa (binder)
Phase 2: ML-04 (modulator)
Phase 1: Org-43902 (agonist)
Discontinued in Phase 3: LDI-200 (modulator)
Terminated: Human chorionic gonadotropin (inhibitor)
Investigative: EP-200 (modulator)
